Gene set: HP_ANTENATAL_ONSET
Species: Homo sapiens
Database: MSigDB 2026.2.Hs, Human Phenotype Ontology
Description: Antenatal onset. Onset prior to birth. [https://orcid.org/0000-0002-0736-9199]
Exact source: HP:0030674

Members (304):
PLCH1, COX16, FZR1, CHRNG, CRNKL1, SOS1, SLC35B2, DNM1L, TRPV6, BUB1B, SLC30A9, MKS1, SDHD, WNT4, CYP26B1, PYCR1, MEGF10, KMT2D, TBX5, CHUK, MAGEL2, EXOSC9, CIROZ, MAU2, PRIM1,
GUSB, LGI4, ZIC3, DNM1, DEPDC5, THOC2, PI4KA, FGF20, ITGAV, SNORD116-1, RPS6KC1, SUPT7L, FGF4, CDK4, DCC, MINPP1, DDRGK1, LBR, NEXN, PIGG, POGZ, MYH11, MESP2, MBTPS2, TOP2B,
NEK9, SYNE1, TOP3A, CDC42BPB, KIF5C, TBXT, PAICS, SIN3A, LDB3, ADGRG6, GBE1, PLXND1, COL6A2, SLC12A1, RNU4-2, TMEM218, SLC25A19, FLVCR1, ERCC5, ZSWIM6, TPM1, DLL3, PPIB, B4GAT1, DBR1,
TRIP11, KDM6A, PRKAG2, B9D1, WSB2, NDUFB11, IFNG, RPL10, ZIC2, PIGA, NSD1, NUP88, RPL26, KCNK3, NEK8, CC2D2A, COL2A1, NPAP1, SHQ1, TOGARAM1, GRIP1, IL6ST, GLDN, ZBTB42, TMEM38B,
KMT2B, EXOC7, DST, MAP3K7, SEC24D, FBXL4, CRLS1, KIF14, PWAR1, NRAS, GNPTAB, KDELR2, FARSA, RAP1B, MED16, COASY, ESAM, ZMPSTE24, VRK1, XYLT1, SRPK3, PDX1, IARS1, SRSF1, SOX10,
TNNT2, BNIP1, KIAA0753, DYNC2LI1, RSPO2, PLG, CENPE, CRB2, LMOD1, FAAP100, NRIP1, PPP3CA, CNTNAP1, MPDZ, ACTA1, ARID2, EZH2, PRRX1, IFIH1, WNT3, COX18, LMNA, NOS3, KLF1, OPA1,
TM2D3, WDR45B, FBXO22, MDFIC, LARS2, CREB3L1, SCUBE3, HERC2, MKRN3, LMNB1, ZNF526, ZFPM2, DPH5, STT3B, WDR4, SLC35D1, NUP155, ROBO1, RNU4ATAC, NSD2, PPP1CB, CRTAP, BICC1, COG8, UNC13A,
FARSB, UBR1, STRA6, EXOC3L2, TRAIP, PLOD3, CCDC134, CUL7, WDR19, TAF2, GTPBP2, SNAPIN, WDR83OS, GBA1, COQ4, CLXN, DHDDS, NDUFB7, HCFC1, FKBP14, SNAP25, FTO, SC5D, RIPK4, MNS1,
B9D2, ERI1, GFRA1, BICD2, PCDH12, DEF6, KIF20A, CPSF3, ERF, FLNA, ZRSR2, ALG8, RAD21, SLC31A1, SYT2, DVL1, ADCY6, TCTN3, EIF5A, CWC27, NDUFC2, USP18, NAA20, CLPB, FGFR3,
MMADHC, SLC9A3, ACTG2, SLC35A3, PWRN1, TMEM216, RAB34, SNORD115-1, THSD1, EMILIN1, ASNS, PTH1R, SMAD2, CHD7, RAC1, OBSL1, RNU6ATAC, SAMHD1, SKIC2, TBX18, SLC30A7, LSM7, CCDC88C, SOX9, LZTR1,
SOX18, RECQL4, FH, HIVEP2, DLG5, SDHA, CHD8, MRPS22, ATP1A2, CALM2, HNRNPK, DMRT2, TWIST2, RRAGC, SERPINH1, RNF2, CILK1, TBC1D32, PLEC, WT1, CPT2, TXNDC15, NADK2, RMRP, NDUFB3,
BRD4, ALDH1A2, SCN5A, P3H1, KIDINS220, DDR2, BMPER, TRA2B, ASPM, INPP4A, TNFRSF11A, SCN4A, MCM10, KIF7, MYRF, L1CAM, ERCC8, MSL2, RYR3, RYR1, CACNA1S, GLUL, TSC2, POMK, DONSON,
GINS1, ALX4, PKHD1, ALG1
